epidermolytic palmoplantar keratoderma
Homo sapiens, Rat Genome Database disease ontology annotations

A palmoplantar keratosis that is characterized by marked hyperkeratosis on the surface of palms and soles.

Identifier: DOID:0080223
Synonyms: epidermolytic palmoplantar keratodermas; epidermolytic Thost-Unna disease; EPPK; EPPK (epidermolytic palmoplantar heratoderma); Greither Keratosis; keratosis of Greither
Parent terms: is a Diffuse Palmoplantar Keratoderma
Child terms with annotated genes: epidermolytic palmoplantar keratoderma 2 (1); epidermolytic palmoplantar keratoderma 1 (2)
Evidence codes: EXP inferred from experiment; IAGP association of genotype and phenotype

Genes annotated directly (3):
- KRT1 (keratin 1): IAGP from ClinVar PMID:25741868
- KRT16 (keratin 16): IAGP from ClinVar PMID:25741868
- KRT9 (keratin 9): EXP from CTD; IAGP from ClinVar; IAGP from ClinVar PMID:20964665; 2 more
